monoacylglycerol lipase activity
Schizosaccharomyces pombe, Gene Ontology annotations

Catalysis of the reaction: a monoacylglycerol + H2O = a fatty acid + glycerol + H+.

Identifier: GO:0047372
Parent terms: is a lipase activity; is a carboxylic ester hydrolase activity
Aspect: molecular function
Evidence codes: IBA biological aspect of ancestor; IEA electronic annotation; ISS sequence or structural similarity

Genes annotated directly (1):
- mgl1 (serine hydrolase): enables, IEA; ISS; IBA
